# immunodeficiency 118

Organism: Danio rerio
Source: Alliance of Genome Resources disease annotations
Evidence codes: IEA electronic annotation

A primary immunodeficiency disease that is characterized by increased susceptibility to the development of disseminated mycobacterial infections in infancy, notably after BCG vaccination and that has material basis in hemizygous mutation in the MCTS1 gene on chromosome Xq24.

Associated genes (1):
- mcts1 (MCTS1 re-initiation and release factor): implicated via orthology, IEA based on MCTS1 (Hsa)

Identifier: DOID:0061084
Synonyms: IMD118; Immunodeficiency 118, mycobacteriosis; Immunodeficiency 118, mycobacteriosis, X-linked recessive
Parent terms: is a X-linked recessive disease; is a primary immunodeficiency disease
